Gene set: Diarrhea
Species: Homo sapiens
Database: Enrichr library Jensen DISEASES
Set type: genes associated with a disease
Resource: http://diseases.jensenlab.org/

Genes (151):
18S ABCC2 ADAMTS13 ALB ALLC ANTXR2 ASZ1 ATP12A ATP4A BAG6 CALCA CAMP CCK CD248 CD4 CD40LG CD79A CD8A CDH3 CELA1 CELA3B CFTR CHGA CLIC1 CPE
CRP CSF3 CSHL1 CTLA4 CXCL8 CYP27A1 CYP3A4 DCXR DLL1 DPYD EGFR EMD EPGN ERBB2 ERICD ETHE1 F2 FAM20C FGF19 FOXP3 FUT1 GAST GCG GPANK1 GUCA2A
GUCY2C HRAS HTR3A HTR4 HTR7 IFNA1 IFNA2 IFNG IL10 IL1B IL2 IL6 INS IREB2 ITM2B KDR KIT KLK3 KRAS LCT LTB MAP2K7 MGAM MLN MME
MPG MPO MRAP MRPL58 MTOR MYO5B NHERF2 NHERF4 NTS OCLN OXT PDGFRB PHB2 PI3 PITX1 PPIG PPT2 PPY PRSS57 PSMA6 PTGS2 PYY RAB3D RET RNF112
SCT SERPINA1 SH2D3A SH2D3C SI SKIC2 SKIC3 SLC10A2 SLC26A3 SLC26A6 SLC35A2 SLC39A4 SLC5A1 SLC6A4 SLC9A2 SLC9A3 SLC9A8 SNHG32 SPECC1 SPINT2 SST ST8SIA2 STH STX1A STX1B
STX2 SUMF2 TAC1 TF TGM2 TGM3 TJP1 TMPRSS15 TNF TOP1 TOR1A TOX TPH1 TPI1 TTR TYMP TYMS UGT1A1 UGT1A6 UGT1A9 USE1 VEGFA VIP VIPR1 WHR1
XK
